Organism: Homo sapiens
Source: DisGeNET, curated associations
Class: Disease or Syndrome

Associated genes (23):
- ALOX5 (arachidonate 5-lipoxygenase): score 0.30; CTD; 1 papers
- APOA1 (apolipoprotein A1): score 0.30; CTD; 1 papers
- APOC2 (apolipoprotein C2): score 0.30; CTD; 1 papers
- APOC3 (apolipoprotein C3): score 0.30; CTD; 1 papers
- C4B (complement C4B (Chido/Rodgers blood group)): score 0.30; CTD; 1 papers
- CYP1A1 (cytochrome P450 family 1 subfamily A member 1): score 0.30; CTD; 1 papers
- CYP2E1 (cytochrome P450 family 2 subfamily E member 1): score 0.30; CTD; 1 papers
- FCER1A (Fc epsilon receptor Ia): score 0.30; CTD; 1 papers
- HLA-B (major histocompatibility complex, class I, B): score 0.30; CTD; 2 papers
- HLA-DPB1 (major histocompatibility complex, class II, DP beta 1): score 0.30; CTD; 1 papers
- HLA-DQB1 (major histocompatibility complex, class II, DQ beta 1): score 0.30; CTD; 1 papers
- IFNG (interferon gamma): score 0.30; CTD; 1 papers
- IL2 (interleukin 2): score 0.30; CTD; 1 papers
- IL4 (interleukin 4): score 0.30; CTD; 1 papers
- IL17A (interleukin 17A): score 0.30; CTD; 1 papers
- IL18 (interleukin 18): score 0.30; CTD; 1 papers
- KNG1 (kininogen 1): score 0.30; CTD; 2 papers
- MPO (myeloperoxidase): score 0.30; CTD; 1 papers
- MTHFR (methylenetetrahydrofolate reductase): score 0.30; CTD; 1 papers
- RELA (RELA proto-oncogene, NF-kB subunit): score 0.30; CTD; 1 papers
- TAC1 (tachykinin precursor 1): score 0.30; CTD; 1 papers
- TNF (tumor necrosis factor): score 0.30; CTD; 1 papers
- TTR (transthyretin): score 0.30; CTD; 1 papers

Disease: Morbilliform Drug Reaction
UMLS: C0406537
